Set: LU-99A
Species: Homo sapiens
Database: Harmonizome dataset COSMIC Cell Line Gene Mutation Profiles
Set type: cell line
Association: gene-cell line associations by mutation of gene in cell line
Measurement: gene mutation by data aggregation

Genes (515):
CACNB2, POLE, SRPK2, NCAM2, APOL1, MNT, LRP3, DHX9, ABCG8, OR10H3, ADCYAP1R1, DTNBP1, PODXL2, USP45, LRRC4B, PIGG, SPON1, USP11, HTR3D, NEURL2, ZMYM1, GSTT2, REG3G, KRTAP5-2, VAV3,
ZNF841, MEF2A, PDCD4, OR8B2, MROH2A, AHNAK, RIF1, SPRY4, WWC2, PCDHA3, KDM5C, SLC2A4RG, GARIN1B, SPEN, MCF2L2, NFASC, FCGR3B, PHACTR3, HIF3A, BPIFB6, ARID1A, DPRX, NT5DC2, BMP7, SPAM1,
RNFT2, MTG2, ABCA10, SCAP, TGM4, PEAK1, ZNF561, PLEKHH2, SYT14, LRRCC1, BTRC, PAPOLB, ECI2, MYO3B, RAB3D, GPR75, RETSAT, SLC25A48, ADCY5, PNRC1, ACSL6, CYP2C18, ATP4A, TAS2R31, CPNE2,
ATR, PCDHAC2, APOA5, QSOX2, AZIN1, MRPL9, TRIM24, NACA, CYB5D2, DNMT1, WDFY4, VDR, DNMT3L, LRP1B, TLCD2, ALDH4A1, SDAD1, ANKRD17, ZNF782, PKD1L2, INTS10, MDM4, PLEKHA5, TEKT4, RILP,
LILRA4, TMEM132B, CHD8, DEPDC1, HNF1B, NCKAP5L, HERC2, TNRC18, EDEM1, KLHL20, GLS, ZNF781, PRAMEF1, ASPH, ANO9, KLKB1, ZNF816, SDK2, EML4, KDR, WDR81, LRRC1, ZFP42, FRAS1, ARFGAP2,
SREK1, TRIM26, TPH1, SYNE2, KCNQ2, PCNX1, XYLT2, CDC42BPA, SNX31, APEX2, STON1-GTF2A1L, CPQ, RYR2, GTF3C1, RAB38, PLEKHB1, NPHP3, GRM3, ZFHX3, CACNA1G, HS3ST2, ZNF91, CUL9, MUC2, SIDT2,
FNTB, INPPL1, PDE1C, MYEOV, ITGAM, TMEM234, APOB, NKD1, BCHE, ENO1, CSMD3, SLC68A1, PKN1, CACNA1B, MUC4, NRAP, MCC, UNK, C1R, HERC1, POM121C, OBSCN, LRRD1, ZBTB37, CEP57L1,
AHDC1, FANCD2, SNRNP27, TMEM52B, PKD1L1, BCL7C, TLL2, DBH, MON1A, PCBP4, CHL1, SUCNR1, APP, GTF2E2, FYB1, MAGEE2, CLCC1, ZSCAN20, RPP38, SLC15A2, XCL1, PRX, TMEM200A, ATP6V1G2, PLEC,
TMEM154, DOCK8, MAST1, PLD1, NCOA6, OR5AC2, TTN, CARD6, NTHL1, SRSF11, EGLN1, SPTBN5, SPTBN4, DMD, PYGB, RHOQ, GRHL3, RTF2, GAD1, TPTE2, APC, RNF216, NCOA2, OR4B1, KBTBD12,
FCHO2, PKHD1, NOL7, UNC5A, KLK3, INPP1, RAI1, ADGRF4, ZNF536, GPX6, BMPR2, TTLL13, SLC16A13, UBR4, PMCH, VENTX, FERMT3, APBB3, APCDD1, PRR25, ZNF804A, CIITA, CNOT7, POLR1B, ROCK2,
C5, PFDN4, DDX59, ENTREP3, F5, C4A, ADAMTSL2, GPATCH11, PLXNA2, SACK1H, SLC27A2, DNAJC27, CTDSPL2, PIP4K2B, ZFHX4, CBLC, STON1, BTBD16, ADGRG2, STAB1, EIF2AK4, CDH23, MTREX, FMO3, CLMN,
AP1G2, KCNB1, RBAK, CACNB4, TMEM67, GABRA2, SAMD13, MED16, ASH1L, TMX4, ADRB2, APBB1IP, SDS, IRS4, ACSL5, ATXN3, PIK3CA, ADGRE2, HECW2, NOP56, SEMA5B, APC2, EGR2, KIF26A, ZNF12,
TNC, SAAL1, VSIG4, KIF15, COMMD10, ACADS, FRG2C, LMO2, FAM131A, HNF4G, SPON2, CD93, DZANK1, PROX1, CYP2A7, EPN3, NOP14, XCL2, KIF14, AFAP1L1, ZDHHC4, TTLL4, DPPA2, HTR3B, PCDH19,
SP9, CST1, IP6K3, TOR3A, ZBTB35, PPFIA3, QSER1, SRRM2, SLC15A4, PTPRF, GDF5, OR52J3, HHLA1, ADAMTS2, KRTAP11-1, RNF213, BCR, ZNF189, IL1R1, MYOF, RPS13, TAPBP, SERPINA9, SLC41A3, TLE1,
ZFAT, CDKN3, ZFPM1, NOX4, SPNS3, FCRL4, NGDN, CACNA1C, ICE1, MYOM2, ZNF366, IFT140, TCHP, OTULINL, HAP1, HTR3A, KIDINS220, XDH, ANKRD26, CCDC66, GZMB, OR5F1, LAMB2, TSSK2, VCAN,
MSRB3, D2HGDH, LCT, OCSTAMP, GPR155, HYDIN, LIMS1, COX15, MGAT5B, GRAMD1C, PSG4, ZNF626, CCDC136, NEFL, CCR7, NME7, CCDC39, RPL14, ZC3H7B, NPC1, VIRMA, DLX3, PIF1, CEP131, KRT24,
SLC6A3, MAVS, FRG1, ANO2, ZNF676, DVL1, FSIP2, NLRP5, KIF19, ITPR2, DENND1A, FXR1, ADGRV1, C4B, HLA-C, KCTD10, SOX3, TAFA3, ADH7, DNAH6, SETD5, KRAS, PPL, SEMA7A, SHISA3,
FOXJ2, NMB, SLC26A11, VTI1B, NDUFA9, GOLGA4, CREB3L4, OR6C68, RALGAPB, PUS7L, NBPF3, BUD13, FUS, AHNAK2, KRTAP1-4, CELSR3, ZNF416, OR8J3, CA6, MYT1L, TDRD1, SEMA6D, ADCY7, USP16, OR2M7,
MICAL2, SPATA4, MEGF11, OR10K2, PCDHGA7, SUMF1, PIWIL4, SLC5A11, FOXJ3, SLC24A3, FAM47A, ENOX2, ITIH1, PPP6R1, AMN, SLC35B1, MYRIP, LRRK2, ALS2, FCRL2, F2RL3, SPTAN1, NCOR2, RIPOR2, SLC2A1,
NUP153, MAGIX, EMILIN3, ABCA1, NOL8, TEX2, PJA2, ZNF7, NR6A1, OPN3, PSIP1, QRICH2, CRYBG3, ATG13, MRPL14, DMBT1, CASS4, ROPN1L, TMPRSS15, LEMD3, ZIC4, UTP18, OR1Q1, PLVAP, PAK3,
KDM8, IFT80, EP300, DYNC2H1, KLHL4, MUC6, CYP4F12, STAT1, ATP1A4, IGF2R, GPR135, IQSEC3, CLEC16A, B4GALT1, DHRS4
